# Indomethacin Action Pathway

Organism: Rattus norvegicus
Source: PathWhiz, Enrichment Map gene sets
Note: members projected from human orthologs

Genes (26):
Akr1c3, Alox12, Alox12b, Alox15, Alox15b, Alox5, Cbr1, Cyp2b2, Cyp2e1, Cyp2j4, Cyp2u1, Cyp4f17, Cyp4f18, Cyp4f4, Ephx2, Gpx1, Lta4h, Ltc4s, Pla2g2a, Prxl2b, Ptgds, Ptges, Ptgis, Ptgs1, Ptgs2,
Tbxas1

Identifier: PW000260
